Gps2 (G protein pathway suppressor 2) (part 2 of 4)
Mus musculus, TFLink, small- and large-scale evidence

Targets, continued:
Dusp22, Dusp23, Dusp28, Dusp3, Dusp4, Dusp5, Dusp6, Dusp7, Dusp8, Dut, Dux, Duxf3, Duxf4, Dvl1, Dvl2, Dvl3, Dxo, Dym, Dync1h1, Dync1i1, Dync1i2, Dync1li1, Dync1li2, Dync2h1, Dync2i1,
Dync2li1, Dynll1, Dynll2, Dynlrb1, Dynlrb2, Dynlt1, Dynlt2b, Dynlt3, Dynlt4, Dynlt5, Dyrk1a, Dyrk1b, Dyrk2, Dyrk3, Dyrk4, Dysf, Dzank1, Dzip1l, Dzip3, E030025P04Rik, E030030I06Rik, E130114P18Rik, E130116L18Rik, E130208F15Rik, E2f1,
E2f3, E2f4, E2f5, E2f7, E2f8, E4f1, Eaf1, Eaf2, Eapp, Ears2, Ebag9, Ebf1, Ebf3, Ebp, Ebpl, Ecd, Ece1, Ece2, Ecel1, Ech1, Echdc1, Echdc2, Echdc3, Echs1, Eci1,
Eci2, Ecm1, Ecpas, Ecsit, Edaradd, Edc3, Edc4, Eddm13, Edem1, Edem2, Edem3, Edf1, Edn1, Edn3, Edrf1, Eea1, Eed, Eef1a1, Eef1akmt1, Eef1akmt2, Eef1akmt3, Eef1akmt4, Eef1b2, Eef1d, Eef1e1,
Eef1g, Eef2, Eef2k, Eef2kmt, Eefsec, Eeig1, Eeig2, Eepd1, Efcab14, Efcab3, Efcab5, Efcab6, Efcab7, Efcab8, Efcab9, Efemp1, Efemp2, Efhc1, Efhc2, Efhd1, Efhd2, Efl1, Efna1, Efna5, Efnb1,
Efnb2, Efr3a, Efr3b, Eftud2, Egf, Egfem1, Egfl7, Egflam, Egfr, Egln1, Egln2, Egln3, Egr1, Egr2, Egr3, Ehbp1, Ehbp1l1, Ehd1, Ehd2, Ehd3, Ehd4, Ehhadh, Ehmt1, Ehmt2, Ei24,
Eid1, Eid2, Eid2b, Eif1, Eif1a, Eif1ad, Eif1b, Eif2a, Eif2ak1, Eif2ak2, Eif2ak3, Eif2ak4, Eif2b1, Eif2b2, Eif2b3, Eif2b4, Eif2b5, Eif2d, Eif2s1, Eif2s2, Eif2s3y, Eif3a, Eif3b, Eif3c, Eif3d,
Eif3e, Eif3f, Eif3g, Eif3h, Eif3i, Eif3j1, Eif3k, Eif3l, Eif3m, Eif4a1, Eif4a2, Eif4a3, Eif4a3l1, Eif4b, Eif4e, Eif4e2, Eif4e3, Eif4ebp1, Eif4ebp2, Eif4ebp3, Eif4enif1, Eif4g1, Eif4g2, Eif4g3, Eif4h,
Eif5, Eif5a, Eif5a2, Eif5b, Eif6, Elac1, Elane, Elapor1, Elapor2, Elavl1, Elavl2, Elavl4, Elf1, Elf2, Elf3, Elf4, Elf5, Elfn2, Elk1, Elk3, Elk4, Ell, Ell2, Ell3, Elmo1,
Elmo2, Elmo3, Elmod1, Elmod2, Elmod3, Eln, Eloa, Elob, Elobl, Eloc, Elof1, Elovl1, Elovl2, Elovl3, Elovl5, Elovl6, Elovl7, Elp1, Elp2, Elp3, Elp4, Elp5, Elp6, Emc1, Emc10,
Emc2, Emc3, Emc4, Emc6, Emc7, Emc8, Emc9, Emd, Eme1, Eme2, Emg1, Emid1, Emilin1, Eml3, Eml4, Eml5, Eml6, Emp1, Emp2, Emp3, Emsy, Emx1, Emx2, En1, Enah,
Enc1, Endod1, Endog, Endov, Engase, Enho, Enkd1, Enkur, Eno1, Eno2, Eno3, Eno4, Enoph1, Enox1, Enox2, Enpep, Enpp1, Enpp3, Enpp4, Enpp5, Enpp6, Ensa, Enthd1, Entpd1, Entpd2,
Entpd5, Entpd6, Entpd7, Entpd8, Entr1, Entrep1, Entrep2, Eny2, Eogt, Eomes, Ep300, Ep400, Epas1, Epb41, Epb41l1, Epb41l2, Epb41l4a, Epb41l4b, Epb41l5, Epb42, Epc1, Epc2, Epg5, Epgn, Epha1,
Epha2, Epha3, Epha4, Epha6, Epha7, Ephb1, Ephb3, Ephb4, Ephb6, Ephx1, Ephx2, Ephx3, Ephx4, Epm2a, Epm2aip1, Epn1, Epn2, Epo, Epop, Epor, Eprs1, Eps15, Eps15l1, Eps8, Eps8l2,
Eps8l3, Eral1, Erap1, Erbb2, Erbb3, Erbb4, Erbin, Erc1, Erc2, Ercc1, Ercc2, Ercc3, Ercc4, Ercc5, Ercc6, Ercc6l2, Ercc8, Ereg, Erfe, Erg28, Ergic1, Ergic2, Ergic3, Erh, Eri1,
Eri2, Eri3, Erich1, Erich2, Erlec1, Erlin1, Erlin2, Erln, Ermp1, Ern1, Ero1a, Ero1b, Erp29, Erp44, Errfi1, Esam, Esco1, Esco2, Esd, Esf1, Espl1, Espn, Esr1, Esrp2, Esrra,
Esrrg, Ess2, Esyt1, Esyt2, Esyt3, Etf1, Etfa, Etfb, Etfbkmt, Etfdh, Etfrf1, Etl4, Etnk1, Etnk2, Etnppl, Ets1, Ets2, Etv1, Etv3, Etv4, Etv5, Etv6, Eva1a, Eva1b, Eva1c,
Evi2a, Evi2b, Evi5, Evi5l, Evl, Evpl, Evx1, Ewsr1, Exd1, Exd2, Exo1, Exo5, Exoc1, Exoc2, Exoc3, Exoc4, Exoc5, Exoc6, Exoc6b, Exoc7, Exoc8, Exog, Exosc1, Exosc10, Exosc2,
Exosc3, Exosc4, Exosc5, Exosc7, Exosc8, Exosc9, Exph5, Ext1, Ext2, Extl1, Extl2, Extl3, Eya1, Eya2, Eya3, Eya4, Ezh1, Ezh2, Ezr, F10, F11, F11r, F12, F13b, F2,
F2r, F2rl1, F3, F5, F7, F8, F9, Fa2h, Faah, Faap100, Faap20, Faap24, Fabp1, Fabp3, Fabp4, Fabp5, Fabp7, Fadd, Fads1, Fads2, Fads3, Fads6, Faf1, Faf2, Fah,
Fahd1, Fahd2a, Faim, Faiml, Fam107b, Fam110a, Fam110b, Fam110c, Fam111a, Fam114a1, Fam114a2, Fam117b, Fam120a, Fam120b, Fam124a, Fam124b, Fam131a, Fam131c, Fam133b, Fam135a, Fam135b, Fam13a, Fam13b, Fam13c, Fam149a,
Fam149b, Fam151b, Fam161a, Fam161b, Fam162a, Fam167a, Fam167b, Fam168a, Fam168b, Fam169b, Fam171a1, Fam171a2, Fam171b, Fam174a, Fam174c, Fam181a, Fam185a, Fam187b, Fam193a, Fam193b, Fam199x, Fam204a, Fam209, Fam20a, Fam20b,
Fam20c, Fam216a, Fam217b, Fam219a, Fam219b, Fam220a, Fam221a, Fam221b, Fam222a, Fam222b, Fam227a, Fam227b, Fam228b, Fam229b, Fam234a, Fam234b, Fam237b, Fam241a, Fam241b, Fam25a, Fam32a, Fam3a, Fam3c, Fam43a, Fam47e,
Fam50a, Fam50b, Fam53a, Fam53b, Fam53c, Fam72a, Fam76a, Fam76b, Fam78a, Fam81a, Fam89a, Fam89b, Fam8a1, Fam90a1b, Fam91a1, Fam98a, Fam98b, Fam98c, Fan1, Fanca, Fancb, Fancc, Fancd2, Fance, Fancf,
Fanci, Fancl, Fancm, Fank1, Fap, Far1, Farp1, Farp2, Fars2, Farsa, Farsb, Fas, Fasl, Fasn, Fastk, Fastkd1, Fastkd2, Fastkd3, Fastkd5, Fat1, Fau, Faxdc2, Fbf1, Fbh1, Fbl,
Fblim1, Fbln7, Fbn1, Fbp1, Fbp2, Fbrs, Fbrsl1, Fbxl12, Fbxl13, Fbxl14, Fbxl15, Fbxl17, Fbxl18, Fbxl19, Fbxl20, Fbxl21, Fbxl3, Fbxl4, Fbxl5, Fbxl6, Fbxl7, Fbxl8, Fbxl9, Fbxo10, Fbxo11,
Fbxo17, Fbxo21, Fbxo22, Fbxo24, Fbxo25, Fbxo28, Fbxo3, Fbxo30, Fbxo31, Fbxo32, Fbxo33, Fbxo34, Fbxo36, Fbxo38, Fbxo4, Fbxo40, Fbxo41, Fbxo42, Fbxo43, Fbxo45, Fbxo46, Fbxo47, Fbxo48, Fbxo5, Fbxo6,
Fbxo7, Fbxo8, Fbxo9, Fbxw10, Fbxw11, Fbxw14, Fbxw15, Fbxw17, Fbxw19, Fbxw2, Fbxw4, Fbxw5, Fbxw7, Fbxw8, Fbxw9, Fcer1a, Fcer1g, Fcer2a, Fcf1, Fcgbp, Fcgr1, Fcgr2b, Fcgr3, Fcgr4, Fcgrt,
Fcho1, Fcho2, Fchsd1, Fchsd2, Fcna, Fcnb, Fcor, Fcrl1, Fcrla, Fcrlb, Fdft1, Fdps, Fdx1, Fdx2, Fdxacb1, Fdxr, Fech, Fem1a, Fem1b, Fem1c, Fen1, Fer1l4, Fer1l6, Fermt1, Fermt2,
Fermt3, Ferry3, Fes, Fetub, Fez1, Fez2, Fezf1, Ffar2, Ffar4, Fga, Fgb, Fgd2, Fgd3, Fgd4, Fgd5, Fgd6, Fgf1, Fgf15, Fgf2, Fgf20, Fgf21, Fgf4, Fgf5, Fgf9, Fgfr1,
Fgfr1op2, Fgfr2, Fgfr3, Fgfr4, Fgfrl1, Fgg, Fggy, Fgl1, Fgr, Fh1, Fhad1, Fhdc1, Fhip1a, Fhip1b, Fhip2a, Fhip2b, Fhit, Fhl2, Fhl4, Fhod1, Fhod3, Fibp, Ficd, Fig4, Fign,
Fignl1, Filip1l, Fimp1, Fip1l1, Fis1, Fitm2, Fiz1, Fkbp10, Fkbp11, Fkbp14, Fkbp15, Fkbp1a, Fkbp1b, Fkbp2, Fkbp3, Fkbp4, Fkbp5, Fkbp7, Fkbp8, Fkbp9, Fkbpl, Fkrp, Fktn, Flacc1, Flad1,
Flcn, Flna, Flnb, Flnc, Flot1, Flrt2, Flrt3, Flt1, Flt3, Flt3l, Flvcr1, Flvcr2, Flywch1, Fmc1, Fmn1, Fmn2, Fmnl1, Fmnl2, Fmnl3, Fmo1, Fmo4, Fmo5, Fmr1, Fmr1nb, Fn1,
Fn3k, Fn3krp, Fnbp1, Fnbp1l, Fnbp4, Fndc1, Fndc11, Fndc3a, Fndc3b, Fndc7, Fnip1, Fnip2, Fnta, Fntb, Focad, Folr1, Fos, Fosb, Fosl1, Fosl2, Foxa1, Foxa2, Foxa3, Foxc1, Foxc2,
Foxd2, Foxf1, Foxh1, Foxi3, Foxj1, Foxj2, Foxj3, Foxk1, Foxk2, Foxm1, Foxn2, Foxn3, Foxo1, Foxo3, Foxo4, Foxo6, Foxp1, Foxp2, Foxp3, Foxp4, Foxq1, Foxr1, Foxred1, Foxred2, Foxs1,
Fpgs, Fpgt, Fpr-rs3, Fra10ac1, Frat1, Frat2, Frem1, Frem2, Frem3, Frg1, Frg2f1, Frmd4a, Frmd4b, Frmd5, Frmd6, Frmd7, Frmd8, Frmpd4, Frrs1, Frs2, Frs3, Fry, Fryl, Fscn1, Fscn3,
Fsd1l, Fshr, Fsip1, Fsip2l, Fstl1, Fstl3, Fstl4, Fstl5, Ftcd, Ftdc1, Fth1, Ftl1, Fto, Ftsj1, Ftsj3, Fubp1, Fubp3, Fuca1, Fuca2, Fundc1, Fundc2, Fuom, Furin, Fus, Fut10,
Fut8, Fv1, Fxn, Fxr1, Fxr2, Fxyd1, Fyb1, Fyco1, Fyn, Fyttd1, Fzd1, Fzd3, Fzd4, Fzd5, Fzd7, Fzd8, Fzd9, Fzr1, G0s2, G2e3, G3bp1, G3bp2, G430095P16Rik, G6pc1, G6pc2,
G6pc3, G6pdx, Gaa, Gab1, Gab2, Gab3, Gabarap, Gabarapl1, Gabarapl2, Gabbr1, Gabbr2, Gabpa, Gabpb1, Gabpb2, Gabra2, Gabra5, Gabrb2, Gabrb3, Gabrg1, Gad2, Gadd45a, Gadd45b, Gadd45g, Gadd45gip1, Gadl1,
Gak, Gal3st1, Gale, Galk1, Galk2, Galns, Galnt1, Galnt10, Galnt11, Galnt13, Galnt17, Galnt2, Galnt3, Galnt4, Galnt7, Galnt9, Galr2, Galr3, Galt, Gamt, Gan, Ganab, Ganc, Gap43, Gapdh,
Gapdhrt, Gapdhs, Gapvd1, Gar1, Garem1, Garin1a, Garin1b, Garin5a, Garin5b, Garnl3, Garre1, Gars1, Gart, Gas1, Gas2, Gas2l1, Gas2l2, Gas6, Gas7, Gask1a, Gask1b, Gata3, Gata4, Gata6, Gatad1,
Gatad2a, Gatad2b, Gatb, Gatc, Gatd1, Gatd3a, Gba2, Gbe1, Gbf1, Gbp10, Gbp11, Gbp2, Gbp4, Gbp5, Gbp6, Gbp7, Gbp8, Gbp9, Gc, Gca, Gcat, Gcc1, Gcc2, Gcdh, Gcfc2,
Gcg, Gcgr, Gch1, Gchfr, Gck, Gckr, Gclc, Gclm, Gcn1, Gcnt1, Gcnt2, Gcnt4, Gcsam, Gcsh, Gda, Gdap1, Gdap2, Gde1, Gdf2, Gdf3, Gdf9, Gdi1, Gdi2, Gdnf, Gdpd1,
Gdpd3, Gdpd5, Gdpgp1, Gem, Gemin2, Gemin4, Gemin5, Gemin6, Gemin7, Gemin8, Gen1, Get1, Get3, Get4, Gfap, Gfer, Gfm1, Gfm2, Gfod1, Gfod2, Gfpt1, Gfra1, Gfra3, Gfra4, Gfus,
Gga1, Gga2, Gga3, Ggact, Ggct, Ggcx, Ggh, Ggn, Ggnbp1, Ggnbp2, Ggps1, Ggt1, Ggt5, Ggt6, Ggt7, Ggta1, Ghdc, Ghitm, Ghr, Ghrhr, Ghsr, Gid4, Gid8, Gigyf2, Gimap1,
Gimap6, Gimap7, Gimap8, Gimap9, Gin1, Ginm1, Gins1, Gins2, Gins3, Gins4, Gip, Gipc1, Gipc2, Gipc3, Git1, Git2, Gja3, Gja4, Gja5, Gjb1, Gjb2, Gjc1, Gjc3, Gk, Gk5,
Gkap1, Gkn1, Gkn3, Gla, Glb1, Glb1l, Glb1l2, Glcci1, Glce, Gldc, Gldn, Gle1, Glg1, Gli2, Gli3, Glipr1, Glipr1l1, Glipr1l2, Glis2, Glis3, Glmn, Glmp, Glo1, Glod4, Glod5,
Glp2r, Glra1, Glrb, Glrx, Glrx2, Glrx3, Glrx5, Gls, Gls2, Glt1d1, Glt28d2, Glt8d1, Glt8d2, Gltd3, Gltpd2, Glud1, Glul, Glyat, Glyatl3, Glyctk, Glyr1, Gm10032, Gm10188, Gm10190, Gm10277,
Gm10295, Gm10300, Gm10306, Gm10308, Gm10309, Gm10337, Gm10382, Gm10384, Gm10392, Gm10401, Gm10428, Gm10447, Gm10549, Gm10563, Gm10642, Gm10643, Gm10644, Gm10699, Gm10715, Gm10717, Gm10718, Gm10719, Gm10720, Gm10721, Gm10722,
Gm10762, Gm10778, Gm10782, Gm10800, Gm10840, Gm10912, Gm10941, Gm10944, Gm10961, Gm10974, Gm11042, Gm11060, Gm11149, Gm11168, Gm11175, Gm11541, Gm11939, Gm11992, Gm12117, Gm12185, Gm12258, Gm12888, Gm13090, Gm13547, Gm13889,
Gm14190, Gm14325, Gm14326, Gm14393, Gm14401, Gm14403, Gm14410, Gm14412, Gm14443, Gm14548, Gm15294, Gm16181, Gm16253, Gm17019, Gm17087, Gm17304, Gm17364, Gm17402, Gm17535, Gm17545, Gm19426, Gm19684, Gm20390, Gm20422, Gm20431,
Gm20441, Gm20449, Gm20458, Gm20503, Gm20509, Gm20517, Gm20518, Gm20521, Gm20537, Gm20547, Gm20604, Gm20661, Gm20683, Gm20695, Gm20696, Gm20708, Gm20715, Gm21083, Gm21149, Gm21411, Gm21738, Gm21954, Gm21958, Gm21961, Gm21974,
Gm21976, Gm21981, Gm21983, Gm21985, Gm21992, Gm26596, Gm26620, Gm26741, Gm26920, Gm26938, Gm26965, Gm27021, Gm27029, Gm28036, Gm28041, Gm28042, Gm28043, Gm28044, Gm28047, Gm28051, Gm28053, Gm28230, Gm28269, Gm28308, Gm28539,
Gm28557, Gm28778, Gm29394, Gm29427, Gm29609, Gm2a, Gm3086, Gm3404, Gm3625, Gm37240, Gm37388, Gm37988, Gm38119, Gm42420, Gm42669, Gm42688, Gm42791, Gm42878, Gm42957, Gm43302, Gm43517, Gm43518, Gm43552, Gm43720, Gm43738,
Gm4707, Gm4847, Gm4922, Gm49342, Gm49486, Gm4952, Gm49948, Gm5084, Gm5113, Gm5134, Gm5148, Gm525, Gm527, Gm5414, Gm5444, Gm5447, Gm5464, Gm5468, Gm5475, Gm5478, Gm5617, Gm5901, Gm6034, Gm6309, Gm6658,
Gm6871, Gm6899, Gm7008, Gm7276, Gm7324, Gm8113, Gm826, Gm8369, Gm973, Gm9758, Gm9776, Gm9821, Gm9903, Gm9925, Gm9936, Gm9949, Gm9955, Gm9956, Gm9958, Gm9978, Gmcl1, Gmds, Gmeb1, Gmeb2, Gmfb,
Gmfg, Gmip, Gmnn, Gmppa, Gmppb, Gmpr2, Gmps, Gna11, Gna12, Gna13, Gna14, Gna15, Gnai1, Gnai2, Gnai3, Gnao1, Gnaq, Gnas, Gnat1, Gnat2, Gnat3, Gnb1, Gnb1l, Gnb2, Gnb4,
Gne, Gng10, Gng11, Gng12, Gng2, Gng4, Gng5, Gng8, Gngt2, Gnl1, Gnl2, Gnl3, Gnl3l, Gnmt, Gnpat, Gnpda1, Gnpda2, Gnpnat1, Gnptab, Gnptg, Gns, Golga1, Golga2, Golga3, Golga4,
Golga5, Golga7, Golgb1, Golim4, Golm1, Golph3, Golph3l, Golt1a, Golt1b, Gon7, Gopc, Gorab, Gorasp1, Gorasp2, Gosr1, Gosr2, Got1, Got2, Gp5, Gpaa1, Gpalpp1, Gpam, Gpank1, Gpat2, Gpat3,
Gpat4, Gpatch1, Gpatch11, Gpatch2, Gpatch2l, Gpatch3, Gpatch4, Gpatch8, Gpbp1, Gpbp1l1, Gpc1, Gpc2, Gpc3, Gpc4, Gpc5, Gpcpd1, Gpd1, Gpd1l, Gpd2, Gphn, Gphr, Gpi1, Gpihbp1, Gpkow, Gpld1,
Gpn1, Gpn2, Gpn3, Gpnmb, Gpr107, Gpr108, Gpr137, Gpr137b, Gpr137c, Gpr146, Gpr153, Gpr155, Gpr156, Gpr160, Gpr162, Gpr176, Gpr180, Gpr183, Gpr19, Gpr26, Gpr3, Gpr35, Gpr37, Gpr37l1, Gpr39,
Gpr45, Gpr55, Gpr68, Gpr75, Gpr82, Gpr84, Gpr85, Gpr87, Gpr88, Gprasp3, Gprc5a, Gprc5b, Gprc5c, Gprin3, Gps1, Gps2, Gpsm1, Gpsm2, Gpt, Gpt2, Gpx1, Gpx2, Gpx4, Gpx6, Gpx8,
Gramd1a, Gramd1b, Gramd1c, Gramd2a, Gramd2b, Gramd4, Grap, Grap2, Grb10, Grb14, Grb2, Grb7, Grcc10, Greb1, Grem2, Grhl1, Grhl2, Grhpr, Gria1, Gria3, Gria4, Grid2, Grifin, Grik2, Grin1,
Grin2a, Grin2d, Grin3b, Grina, Grip2, Gripap1, Grk2, Grk3, Grk4, Grk5, Grk6, Grm1, Grm4, Grm8, Grn, Grpel1, Grpel2, Grsf1, Grtp1, Grxcr1, Gsap, Gsdma3, Gsdmd, Gsdme, Gse1,
Gsk3a, Gsk3b, Gskip, Gsn, Gspt1, Gsr, Gss, Gsta1, Gsta2, Gsta3, Gsta4, Gstcd, Gstk1, Gstm1, Gstm2, Gstm3, Gstm4, Gstm5, Gstm6, Gstm7, Gsto1, Gstp1, Gstp2, Gstp3, Gstt1,
Gstt2, Gstt3, Gstz1, Gsx1, Gtf2a1, Gtf2a2, Gtf2b, Gtf2e1, Gtf2e2, Gtf2f1, Gtf2f2, Gtf2h1, Gtf2h2, Gtf2h3, Gtf2h4, Gtf2h5, Gtf2i, Gtf2ird1, Gtf2ird2, Gtf3a, Gtf3c1, Gtf3c2, Gtf3c3, Gtf3c4, Gtf3c5,
Gtf3c6, Gtpbp1, Gtpbp10, Gtpbp2, Gtpbp3, Gtpbp4, Gtpbp6, Gtse1, Gtsf1, Gtsf2, Guca1b, Guca2a, Gucd1, Gucy1a2, Gucy1b2, Gucy2c, Gucy2d, Guf1, Guk1, Gulo, Gusb, Gxylt1, Gxylt2, Gyg1, Gypc,
Gys1, Gys2, Gzf1, H13, H1f0, H1f2, H1f3, H1f4, H1f8, H2-Ab1, H2-D1, H2-DMb1, H2-Eb2, H2-K1, H2-M10.6, H2-M3, H2-Q1, H2-Q10, H2-Q2, H2-Q4, H2-Q6, H2-Q7, H2-T10, H2-T13, H2-T22,
H2-T23, H2-T24, H2-T3, H2ab2, H2ac11, H2ac13, H2ac18, H2ac20, H2ac21, H2ac22, H2ac23, H2ac25, H2ac4, H2ac6, H2ac7, H2ac8, H2aj, H2ax, H2az1, H2az2, H2bc14, H2bc18, H2bc21, H2bc22, H2bc4,
H2bc7, H3-3a, H3c1, H3c2, H4c1, H60b, H6pd, Haao, Habp2, Habp4, Hacd1, Hacd2, Hacd3, Hacd4, Hace1, Hacl1, Hacl2, Hadh, Hadha, Hadhb, Hagh, Haghl, Hal, Hamp, Hand1,
Hao1, Hapln2, Hapln4, Harbi1, Hars1, Hars2, Has1, Haspin, Hat1, Haus1, Haus2, Haus3, Haus4, Haus5, Haus6, Haus8, Havcr2, Hax1, Hba-x, Hbb-bh1, Hbb-bh2, Hbb-bs, Hbegf, Hbp1, Hbs1l,
Hc, Hcar2, Hccs, Hcfc1, Hcfc1r1, Hcfc2, Hcls1, Hcn4, Hcst, Hdac1, Hdac10, Hdac11, Hdac4, Hdac5, Hdac6, Hdac7, Hdac8, Hdc, Hddc2, Hddc3, Hdgf, Hdgfl1, Hdgfl2, Hdgfl3, Hdhd2,
Hdhd3, Hdhd5, Hdlbp, Heatr1, Heatr3, Heatr5a, Heatr5b, Heatr6, Hebp1, Hebp2, Heca, Hectd1, Hectd2, Hectd3, Hectd4, Hecw2, Heg1, Helb, Hells, Helq, Helz, Helz2, Hemk1, Hemk2, Henmt1,
Hepacam2, Herc1, Herc2, Herc3, Herc4, Herc6, Herpud1, Herpud2, Hes1, Hes2, Hes6, Hexa, Hexb, Hexd, Hexim1, Hexim2, Hey2, Heyl, Hfe, Hfm1, Hgd, Hgf, Hgfac, Hgh1, Hgs,
Hgsnat, Hhat, Hhatl, Hhex, Hhip, Hhipl2, Hibadh, Hibch, Hic1, Hic2, Hid1, Hif1a, Hif1an, Higd1a, Higd1c, Hikeshi, Hilpda, Hinfp, Hint1, Hint2, Hint3, Hip1, Hip1r, Hipk1, Hipk2,
Hipk3, Hira, Hirip3, Hist1h2ap, Hivep1, Hivep2, Hivep3, Hjurp, Hjv, Hk1, Hk2, Hk3, Hlcs, Hlf, Hlx, Hmbox1, Hmces, Hmcn1, Hmcn2, Hmg20a, Hmg20b, Hmga1, Hmga2, Hmgb1, Hmgb2,
Hmgb3, Hmgcl, Hmgcll1, Hmgcr, Hmgcs1, Hmgcs2, Hmgn1, Hmgn2, Hmgn3, Hmgxb3, Hmgxb4, Hmmr, Hmox1, Hmox2, Hmx1, Hnf1a, Hnf1b, Hnf4a, Hnmt, Hnrnpa0, Hnrnpa1, Hnrnpa2b1, Hnrnpa3, Hnrnpab, Hnrnpc,
Hnrnpd, Hnrnpdl, Hnrnpf, Hnrnph1, Hnrnph2, Hnrnph3, Hnrnpk, Hnrnpl, Hnrnpll, Hnrnpm, Hnrnpr, Hnrnpu, Hnrnpul1, Hnrnpul2, Hoga1, Homer1, Homer2, Homer3, Homez, Hook1, Hook2, Hook3, Hopx, Hormad2, Hoxa1,
Hoxa11, Hoxa2, Hoxa3, Hoxa4, Hoxa6, Hoxa7, Hoxa9, Hoxb7, Hoxc11, Hoxc4, Hoxc5, Hoxc6, Hoxc9, Hoxd1, Hoxd12, Hoxd13, Hoxd4, Hp, Hp1bp3, Hpcal1, Hpd, Hpdl, Hpf1, Hpgd, Hpgds,
Hpn, Hprt1, Hps1, Hps3, Hps4, Hps5, Hps6, Hpse, Hpx, Hras, Hrct1, Hrg, Hrh1, Hrh3, Hrh4, Hrob, Hs1bp3, Hs2st1, Hs3st1, Hs3st3b1, Hs3st5, Hs6st1, Hsbp1, Hscb, Hsd11b1,
Hsd11b2, Hsd17b10, Hsd17b11, Hsd17b12, Hsd17b13, Hsd17b14, Hsd17b2, Hsd17b4, Hsd17b7, Hsd17b8, Hsd3b3, Hsd3b6, Hsd3b7, Hsdl1, Hsdl2, Hsf1, Hsf2, Hsf2bp, Hsf4, Hsfy2, Hsh2d, Hsp90aa1, Hsp90ab1, Hsp90b1, Hspa12a,
Hspa12b, Hspa14, Hspa1a, Hspa1b, Hspa1l, Hspa2, Hspa4, Hspa4l, Hspa5, Hspa8, Hspa9, Hspb1, Hspb2, Hspb3, Hspb6, Hspb8, Hspb9, Hspbap1, Hspbp1, Hspd1, Hspe1, Hspg2, Hsph1, Htatip2, Htr2a,
Htr2b, Htr4, Htra1, Htra2, Htra3, Htra4, Hunk, Hus1, Hus1b, Hyal1, Hyal2, Hyal3, Hyal5, Hycc1, Hycc2, Hyi, Hykk, Hyls1, Hyou1, Hypk, Iah1, Iapp, Iars1, Iba57, Ibsp,
Ibtk, Ica1, Icam1, Icam2, Ice1, Ice2, Icmt, Icos, Id1, Id2, Id3, Id4, Ide, Idh1, Idh2, Idh3a, Idh3b, Idh3g, Idi1, Idnk, Ido1, Ido2, Ids, Idua, Ier2,
Ier3, Ier3ip1, Ier5, Ier5l, Iffo1, Iffo2, Ifi202b, Ifi203, Ifi204, Ifi206, Ifi207, Ifi211, Ifi213, Ifi27, Ifi30, Ifi35, Ifi44l, Ifi47, Ifih1, Ifit1, Ifit1bl1, Ifit1bl2, Ifit3b, Ifitm2, Ifitm3,
Ifitm6, Ifnar1, Ifnar2, Ifngr1, Ifngr2, Ifrd1, Ifrd2, Ift122, Ift140, Ift172, Ift20, Ift22, Ift25, Ift27, Ift38, Ift46, Ift52, Ift54, Ift56, Ift57, Ift70a2, Ift80, Ift81, Ift88, Iftap,
Igf1, Igf2, Igf2bp2, Igf2bp3, Igf2r, Igfals, Igfbp1, Igfbp2, Igfbp4, Igfbp5, Igfbp7, Ighmbp2, Ighv1-12, Ighv1-67, Ighv1-69, Ighv1-71, Ighv8-5, Igkc, Igkv1-131, Igkv12-44, Igkv14-126, Igkv3-7, Igkv3-9, Igkv6-23, Igkv6-25,
Iglc2, Igll1, Igsf11, Igsf3, Igsf5, Igsf8, Igsf9, Igtp, Ihh, Iigp1c, Ik, Ikbip, Ikbkb, Ikbke, Ikbkg, Ikzf2, Ikzf3, Ikzf4, Ikzf5, Il10ra, Il10rb, Il11ra1, Il12a, Il12rb2, Il13ra1,
Il15ra, Il16, Il17a, Il17f, Il17ra, Il17rb, Il17rc, Il17rd, Il18bp, Il18r1, Il18rap, Il1a, Il1b, Il1r1, Il1r2, Il1rap, Il1rl1, Il1rl2, Il1rn, Il2, Il21, Il22, Il22ra1, Il22ra2, Il23a,
Il23r, Il25, Il27ra, Il2rb, Il2rg, Il31, Il3ra, Il4i1, Il4ra, Il5ra, Il6ra, Il6st, Il7, Il7r, Ildr1, Ildr2, Ilf2, Ilf3, Ilk, Ilkap, Ilrun, Immp1l, Immp2l, Immt, Imp3,
Imp4, Impa1, Impa2, Impact, Impdh1, Impdh2, Inafm1, Inafm2, Inava, Inca1, Incenp, Inf2, Ing1, Ing2, Ing3, Ing4, Ing5, Inha, Inhba, Inhbc, Inhbe, Inhca, Inip, Inka1, Inka2,
Inmt, Ino80, Ino80b, Ino80c, Ino80d, Ino80e, Inpp1, Inpp4a, Inpp4b, Inpp5a, Inpp5b, Inpp5d, Inpp5e, Inpp5f, Inpp5k, Inppl1, Ins2, Insc, Insig1, Insig2, Insl6, Insr, Insrr, Insyn1, Insyn2a,
Ints1, Ints10, Ints11, Ints12, Ints13, Ints14, Ints2, Ints3, Ints4, Ints5, Ints6, Ints6l, Ints7, Ints8, Ints9, Invs, Ip6k1, Ip6k2, Ipmk, Ipo11, Ipo13, Ipo4, Ipo5, Ipo7, Ipo8,
Ipo9, Ipp, Ippk, Iqank1, Iqcb1, Iqcc, Iqce, Iqcf3, Iqcf6, Iqcg, Iqch, Iqck, Iqgap1, Iqgap2, Iqgap3, Iqsec1, Iqsec2, Iqub, Irag1, Irag2, Irak1bp1, Irak2, Irak3, Irak4, Ireb2,
Irf1, Irf2, Irf2bp1, Irf2bp2, Irf2bpl, Irf3, Irf4, Irf5, Irf6, Irf7, Irf8, Irf9, Irgm1, Irgm2, Irgq, Irs1, Irs2, Irs3, Irx2, Irx3, Irx5, Irx6, Isca1, Isca2, Iscu,
Isg15, Isg20, Isg20l2, Isl1, Isl2, Islr2, Isoc1, Isoc2a, Isoc2b, Ist1, Isy1, Isyna1, Itch, Itfg1, Itfg2, Itga11, Itga2, Itga2b, Itga4, Itga6, Itga8, Itgal, Itgam, Itgav, Itgax,
Itgb1, Itgb1bp1, Itgb2, Itgb2l, Itgb3, Itgb3bp, Itgb5, Itgb7, Itih1, Itih2, Itih3, Itih4, Itih5, Itln1, Itm2b, Itm2c, Itpa, Itpk1, Itpka, Itpkb, Itpkc, Itpr1, Itpr2, Itpr3, Itprid2,
Itprip, Itpripl1, Itpripl2, Itsn1, Itsn2, Ivd, Ivl, Ivns1abp, Iws1, Iyd, Izumo1, Izumo2, Izumo4, Jade1, Jade2, Jade3, Jag1, Jagn1, Jak1, Jak2, Jak3, Jakmip1, Jakmip3, Jam3, Jaml,
Jarid2, Jazf1, Jcad, Jchain, Jdp2, Jhy, Jkamp, Jkampl, Jmjd1c, Jmjd4, Jmjd6, Jmjd7, Jmjd8, Jmy, Josd1, Josd2, Jph1, Jph2, Jpt1, Jpt2, Jrk, Jrkl, Jtb, Jun, Junb,
Jup, Kalrn, Kank1, Kank2, Kank3, Kansl1, Kansl1l, Kansl2, Kansl3, Kantr, Kars1, Kash5, Kat14, Kat2a, Kat2b, Kat5, Kat6a, Kat6b, Kat7, Kat8, Katna1, Katnal1, Katnb1, Katnbl1, Katnip,
Kazald1, Kbtbd11, Kbtbd12, Kbtbd2, Kbtbd3, Kbtbd4, Kbtbd6, Kbtbd7, Kbtbd8, Kcmf1, Kcna3, Kcnab1, Kcnab2, Kcnab3, Kcnb1, Kcnb2, Kcnc1, Kcnc2, Kcnc3, Kcne3, Kcng1, Kcnh1, Kcnh2, Kcnip2, Kcnj12,
Kcnj14, Kcnj15, Kcnj16, Kcnj2, Kcnj3, Kcnj8, Kcnk12, Kcnk18, Kcnk2, Kcnk3, Kcnk5, Kcnma1, Kcnmb1, Kcnmb3, Kcnmb4, Kcnn2, Kcnn3, Kcnn4, Kcnq2, Kcnq3, Kcnq5, Kcns1, Kcnt2, Kcnu1, Kcp,
Kctd1, Kctd10, Kctd12, Kctd13, Kctd15, Kctd17, Kctd18, Kctd2, Kctd20, Kctd21, Kctd3, Kctd4, Kctd5, Kctd6, Kctd7, Kctd9, Kdelr1, Kdelr2, Kdelr3, Kdg4, Kdm1a, Kdm1b, Kdm2b, Kdm3a, Kdm3b,
Kdm4a, Kdm4b, Kdm4c, Kdm4d, Kdm5a, Kdm5b, Kdm5c, Kdm6a, Kdm6b, Kdm7a, Kdm8, Kdr, Kdsr, Keap1, Keg1, Kel, Khdc1b, Khdc1c, Khdc3, Khdc4, Khdrbs1, Khdrbs3, Khk, Khnyn, Khsrp,
Kiaa0100, Kiaa0895, Kiaa1522, Kidins220, Kif11, Kif13a, Kif13b, Kif14, Kif15, Kif16b, Kif18a, Kif19a, Kif19b, Kif1a, Kif1b, Kif1c, Kif20a, Kif20b, Kif21a, Kif21b, Kif22, Kif23, Kif26a, Kif26b, Kif2a,
Kif2c, Kif3a, Kif3b, Kif5b, Kif5c, Kif6, Kif7, Kif9, Kifap3, Kifbp, Kifc1, Kifc2, Kifc3, Kifc5b, Kin, Kirrel1, Kirrel2, Kiss1, Kiss1r, Kit, Kitl, Kiz, Kl, Klb, Klc1,
Klc2, Klc3, Klc4, Klf10, Klf11, Klf13, Klf15, Klf16, Klf2, Klf3, Klf4, Klf5, Klf7, Klf9, Klhdc1, Klhdc10, Klhdc2, Klhdc3, Klhdc4, Klhdc7a, Klhdc8a, Klhdc8b, Klhl10, Klhl11, Klhl12,
Klhl13, Klhl15, Klhl18, Klhl2, Klhl20, Klhl21, Klhl22, Klhl23, Klhl24, Klhl25, Klhl26, Klhl28, Klhl3, Klhl33, Klhl35, Klhl36, Klhl38, Klhl42, Klhl6, Klhl7, Klhl8, Klhl9, Klk12, Klk1b22, Klk1b26,
Klk1b4, Klk5, Klkb1, Klra1, Klra17, Klra2, Klrb1f, Klrc1, Klrd1, Kmo, Kmt2a, Kmt2b, Kmt2d, Kmt2e, Kmt5a, Kmt5b, Kmt5c, Kng1, Kng2, Knl1, Knop1, Knstrn, Kntc1, Kpna1, Kpna2,
Kpna3, Kpna4, Kpna6, Kpna7, Kpnb1, Kprp, Kptn, Krabd3, Kras, Krcc1, Kremen1, Kri1, Krit1, Krr1, Krt10, Krt12, Krt13, Krt16, Krt18, Krt20, Krt23, Krt24, Krt25, Krt27, Krt31,
Krt33a, Krt36, Krt4, Krt40, Krt6a, Krt7, Krt76, Krt77, Krt8, Krtap10-21, Krtap10-25, Krtap10-27, Krtap15-1, Krtap16-1, Krtap19-3, Krtap19-9b, Krtap2-20, Krtap2-22, Krtap20-23, Krtap20-24, Krtap28-13, Krtap31-3, Krtap4-27, Krtcap2, Krtcap3,
Ksr1, Kti12, Ktn1, Kxd1, Ky, Kyat1, Kyat3, Kynu, L1cam, L2hgdh, L3hypdh, L3mbtl1, L3mbtl2, L3mbtl4, Lacc1, Lactb, Lactb2, Lair1, Lama2, Lama3, Lamb1, Lamb2, Lamb3, Lamc1, Lamc2,
Lamc3, Lamp1, Lamp2, Lamp3, Lamtor1, Lamtor2, Lamtor3, Lamtor4, Lamtor5, Lancl1, Lancl2, Lancl3, Lao1, Lap3, Laptm4a, Laptm4b, Laptm5, Large1, Large2, Larp1, Larp1b, Larp4, Larp4b, Larp6, Larp7,
Lars1, Lars2, Las1l, Lasp1, Lat2, Lats1, Lats2, Layn, Lbh, Lbhd1, Lbp, Lbr, Lca5, Lca5l, Lcat, Lce1a2, Lce1b, Lce1c, Lce1e, Lce1f, Lce1i, Lce3c, Lce3d, Lce3f, Lck,
Lclat1, Lcmt1, Lcmt2, Lcn2, Lcn5, Lcn6, Lcor, Lcorl, Lcp1, Lcp2, Lct, Lctl, Ldah, Ldb1, Ldb2, Ldha, Ldhd, Ldlr, Ldlrad1, Ldlrad3, Ldlrad4, Ldlrap1, Ldoc1, Leap2, Lect2,
Lef1, Lefty1, Lekr1, Lemd1, Lemd2, Lemd3, Leng1, Leng8, Leng9, Leo1, Lep, Leprot, Letm1, Letm2, Letmd1, Lfng, Lgals1, Lgals3, Lgals3bp, Lgals8, Lgals9, Lgalsl, Lgi3, Lgi4, Lgmn,
Lgr4, Lgr6, Lgsn, Lhfpl2, Lhfpl3, Lhfpl4, Lhfpl6, Lhfpl7, Lhpp, Lhx1, Lhx2, Lhx4, Lhx6, Lhx8, Lias, Lifr, Lig1, Lig3, Lig4, Lilra6, Lilrb4a, Lima1, Limch1, Limd1, Limd2,
Limk1, Limk2, Lims1, Lims2, Lin37, Lin52, Lin54, Lin7b, Lin7c, Lin9, Lingo1, Lins1, Lipa, Lipc, Lipe, Lipg, Lipi, Lipk, Lipn, Lipo3, Lipt2, Litaf, Litafd, Lix1, Lix1l,
Llgl1, Llgl2, Llph, Lman1, Lman1l, Lmbr1, Lmbr1l, Lmbrd1, Lmbrd2, Lmf1, Lmf2, Lmln, Lmna, Lmnb1, Lmnb2, Lmo2, Lmo3, Lmo4, Lmo7, Lmod2, Lmtk2, Lmtk3, Lmx1a, Lnpep, Lnpk,
Lnx1, Lnx2, Lonp1, Lonp2, Lonrf1, Lonrf2, Lonrf3, Loricrin, Loxhd1, Loxl3, Loxl4, Lpar1, Lpar2, Lpar3, Lpar5, Lpar6, Lpcat1, Lpcat2, Lpcat3, Lpcat4, Lpgat1, Lpin1, Lpin2, Lpin3, Lpl,
Lpp, Lratd1, Lratd2, Lrba, Lrch1, Lrch3, Lrch4, Lrcol1, Lrfn1, Lrfn2, Lrfn4, Lrg1, Lrif1, Lrig1, Lrig2, Lrig3, Lrmda, Lrp1, Lrp10, Lrp11, Lrp12, Lrp1b, Lrp2, Lrp2bp, Lrp3,
Lrp4, Lrp5, Lrp6, Lrp8, Lrpap1, Lrpprc, Lrrc1, Lrrc10, Lrrc14, Lrrc2, Lrrc20, Lrrc24, Lrrc25, Lrrc27, Lrrc28, Lrrc3, Lrrc36, Lrrc37, Lrrc37a, Lrrc3c, Lrrc40, Lrrc41, Lrrc42, Lrrc43, Lrrc45,
Lrrc46, Lrrc47, Lrrc49, Lrrc4b, Lrrc4c, Lrrc51, Lrrc56, Lrrc57, Lrrc58, Lrrc59, Lrrc61, Lrrc63, Lrrc71, Lrrc72, Lrrc73, Lrrc74b, Lrrc75a, Lrrc75b, Lrrc8a, Lrrc8b, Lrrc8c, Lrrc8d, Lrrcc1, Lrrd1, Lrrfip1,
Lrrfip2, Lrriq1, Lrriq3, Lrrk1, Lrrk2, Lrrn1, Lrrtm1, Lrrtm3, Lrrtm4, Lrsam1, Lrtm1, Lrwd1, Lsamp, Lsg1, Lsm1, Lsm10, Lsm11, Lsm12, Lsm14a, Lsm14b, Lsm2, Lsm3, Lsm4, Lsm5, Lsm6,
Lsm7, Lsm8, Lsp1, Lsr, Lss, Lta4h, Ltbp1, Ltbp2, Ltbp4, Ltbr, Ltf, Ltk, Ltn1, LTO1, Ltv1, Luc7l, Luc7l2, Luc7l3, Lurap1, Lurap1l, Luzp1, Luzp2, Lxn, Ly6c1, Ly6e,
Ly6f, Ly6g2, Ly6g6d, Ly6m, Ly86, Ly9, Ly96, Lyar, Lyg1, Lyl1, Lyn, Lypd1, Lypd11, Lypd6b, Lypla1, Lypla2, Lyrm1, Lyrm2, Lyrm4, Lyrm7, Lyrm9, Lyset, Lysmd1, Lysmd3, Lysmd4,
Lyst, Lyve1, Lyz1, Lyz2, Lzic, Lztfl1, Lztr1, Lzts1, Lzts2, Lzts3, M1ap, M6pr, Mab21l1, Mab21l3, Mab21l4, Macf1, Macir, Maco1, Macrod1, Macrod2, Macroh2a1, Macroh2a2, Mad1l1, Mad2l1, Mad2l1bp,
Mad2l2, Madd, Maea, Maf, Maf1, Mafa, Mafb, Maff, Mafg, Mafk, Magea14, Mageb3, Maged1, Mageh1, Magel2, Magi1, Magi2, Magi3, Magix, Magoh, Magohb, Magt1, Maip1, Majin, Mak,
Mak16, Mal, Mal2, Malsu1, Malt1, Mamdc2, Mamdc4, Maml1, Maml2, Maml3, Man1a, Man1a2, Man1b1, Man1c1, Man2a1, Man2a2, Man2b1, Man2b2, Man2c1, Manba, Manbal, Manea, Manf, Mansc1, Mansc4,
Maob, Map1a, Map1b, Map1lc3a, Map1lc3b, Map1s, Map2, Map2k1, Map2k2, Map2k3, Map2k4, Map2k5, Map2k6, Map2k7, Map3k1, Map3k10, Map3k11, Map3k12, Map3k13, Map3k14, Map3k2, Map3k20, Map3k21, Map3k3, Map3k4,
Map3k5, Map3k6, Map3k7, Map3k8, Map4, Map4k2, Map4k3, Map4k4, Map4k5, Map6d1, Map7, Map7d1, Map9, Mapda, Mapk1, Mapk10, Mapk14, Mapk15, Mapk1ip1, Mapk1ip1l, Mapk3, Mapk4, Mapk6, Mapk7, Mapk8,
Mapk8ip2, Mapk8ip3, Mapk9, Mapkap1, Mapkapk2, Mapkapk3, Mapkapk5, Mapkbp1, Mapre1, Mapre2, Mapre3, Mapt, Marchf1, Marchf10, Marchf2, Marchf3, Marchf5, Marchf6, Marchf7, Marchf8, Marcksl1, Marf1, Mark1, Mark2, Mark3,
Mars1, Mars2, Marveld1, Marveld2, Mas1, Maskbp3, Masp1, Masp2, Mast1, Mast2, Mast3, Mast4, Mastl, Mat1a, Mat2a, Mat2b, Matcap1, Matn2, Matn3, Matr3, Mau2, Mavs, Max, Mb21d2, Mbd2,
Mbd3, Mbd4, Mbd5, Mbd6, Mbip, Mbl1, Mbl2, Mblac1, Mblac2, Mbnl1, Mbnl2, Mbnl3, Mboat4, Mboat7, Mbtd1, Mbtps1, Mbtps2, Mcam, Mcat, Mcc, Mccc1, Mccc2, Mcee, Mcf2l, Mcfd2,
Mchr1, Mcl1, Mcm10, Mcm3ap, Mcm4, Mcm6, Mcm7, Mcm8, Mcmbp, Mcoln1, Mcoln2, Mcoln3, Mcph1, Mcpt1, Mcrip1, Mcrip2, Mcrs1, Mctp1, Mctp2, Mcts1, Mcts2, Mcu, Mcub, Mcur1, Mdc1,
Mdfi, Mdfic, Mdga1, Mdh1, Mdh1b, Mdh2, Mdm2, Mdm4, Mdn1, Mdp1, Me1, Me2, Me3, Mea1, Meaf6, Meak7, Mecom, Mecr, Med1, Med10, Med11, Med12, Med13, Med13l, Med14,
Med15, Med16, Med17, Med18, Med20, Med21, Med22, Med24, Med25, Med26, Med27, Med28, Med29, Med31, Med4, Med6, Med7, Med8, Med9, Medag, Mef2a, Mef2c, Mef2d, Megf10, Megf11,
Megf8, Megf9, Meig1, Meikin, Meiob, Meioc, Meiosin, Meis1, Meis2, Meis3, Melk, Meltf, Memo1, Men1, Mep1a, Mepce, Mertk, Mesd, Mesp2, Mest, Met, Metap1, Metap1d, Metap2, Metrnl,
Mettl1, Mettl13, Mettl14, Mettl15, Mettl16, Mettl17, Mettl18, Mettl2, Mettl21a, Mettl21c, Mettl22, Mettl23, Mettl24, Mettl25, Mettl25b, Mettl26, Mettl27, Mettl28, Mettl3, Mettl4, Mettl5, Mettl6, Mettl8, Mettl9, Mex3a
